Organism: Homo sapiens
Source: Harmonizome dataset GO Biological Process Annotations 2025
Set type: biological process
Association: gene-biological process associations from curated gene annotations
Measurement: association by literature curation

Genes (34):
CSNK2B, NKX3-1, BSG, MTSS1, MEF2C, PRKX, RASIP1, PRKD2, SLIT2, PERP, CTNNB1, PODXL, GLI2, SOX17, RYR2, PKN1, SLTM, MESP1, SHH, LHX1, PKD1, ACVR1, CSF1R, RHOB, ACVRL1,
SCRIB, TBX20, FGF10, PKHD1, CCM2, COL4A1, GATA3, MEGF8, LOC102724023

Gene list: epithelial tube morphogenesis
The process in which the anatomical structures of a tube are generated and organized from an epithelium. Epithelial tubes transport gases, liquids and cells from one site to another and form the basic structure of many organs and tissues, with tube shape and organization varying from the single-celled excretory organ in Caenorhabditis elegans to the branching trees of the mammalian kidney and insect tracheal system. (Gene Ontology, GO_0060562)
Link: http://amigo.geneontology.org/amigo/term/GO:0060562
